# HP_SCALING_SKIN

Organism: Homo sapiens
Source: MSigDB 2026.2.Hs, Human Phenotype Ontology

Scaling skin. Refers to the loss of the outer layer of the epidermis in large, scale-like flakes. []

Members (58):
- DONSON (DNA replication fork stabilization factor DONSON)
- LMNA (lamin A/C)
- ALOX12B (arachidonate 12-lipoxygenase, 12R type)
- RASA1 (RAS p21 protein activator 1)
- CAST (calpastatin)
- KRT10 (keratin 10)
- ADAM17 (ADAM metallopeptidase domain 17)
- ASPRV1 (aspartic peptidase retroviral like 1)
- FLG2 (filaggrin 2)
- CARMIL2 (capping protein regulator and myosin 1 linker 2)
- IL2RA (interleukin 2 receptor subunit alpha)
- PKP1 (plakophilin 1)
- KIT (KIT proto-oncogene, receptor tyrosine kinase)
- LORICRIN (loricrin cornified envelope precursor protein)
- RAG1 (recombination activating 1)
- OSMR (oncostatin M receptor)
- SERPINB8 (serpin family B member 8)
- RECQL (RecQ like helicase)
- ALOXE3 (arachidonate epidermal lipoxygenase 3)
- ELOVL4 (ELOVL fatty acid elongase 4)
- MPV17 (mitochondrial inner membrane protein MPV17)
- DSP (desmoplakin)
- SPINK5 (serine peptidase inhibitor Kazal type 5)
- SAMHD1 (SAM and HD domain containing deoxynucleoside triphosphate triphosphohydrolase 1)
- LRBA (LPS responsive beige-like anchor protein)
- CSTA (cystatin A)
- GJB6 (gap junction protein beta 6)
- RNF168 (ring finger protein 168)
- TGM5 (transglutaminase 5)
- ZMPSTE24 (zinc metallopeptidase STE24)
- GJB2 (gap junction protein beta 2)
- CDSN (corneodesmosin)
- SASH1 (SAM and SH3 domain containing 1)
- CARD14 (caspase recruitment domain family member 14)
- MPDU1 (mannose-P-dolichol utilization defect 1)
- KRT74 (keratin 74)
- LDHA (lactate dehydrogenase A)
- PPP2R3C (protein phosphatase 2 regulatory subunit B''gamma)
- LIPN (lipase family member N)
- CASP14 (caspase 14)
- TGM1 (transglutaminase 1)
- CYP4F22 (cytochrome P450 family 4 subfamily F member 22)
- KIF11 (kinesin family member 11)
- RIGI (RNA sensor RIG-I)
- GJA1 (gap junction protein alpha 1)
- RAG2 (recombination activating 2)
- SULT2B1 (sulfotransferase family 2B member 1)
- IL7R (interleukin 7 receptor)
- SDR9C7 (short chain dehydrogenase/reductase family 9C member 7)
- EBP (EBP cholestenol delta-isomerase)
- NIPAL4 (NIPA like domain containing 4)
- DCLRE1C (DNA cross-link repair 1C)
- GNB2 (G protein subunit beta 2)
- DCAF17 (DDB1 and CUL4 associated factor 17)
- KRT1 (keratin 1)
- KLK11 (kallikrein related peptidase 11)
- ABCA12 (ATP binding cassette subfamily A member 12)
- MBTPS2 (membrane bound transcription factor peptidase, site 2)

Exact source: HP:0040189
